SLC17A4 (Homo sapiens): relations recorded in curated interaction databases

SLC17A4 interacts with ATXN1 (HPRD) [PMID 16713569]; MCM2 (BioGRID) [PMID 25963833].